# proline transport

Organism: Xenopus tropicalis
Source: Gene Ontology annotations
Aspect: biological process
Evidence codes: IBA biological aspect of ancestor; ISS sequence or structural similarity

The directed movement of proline, pyrrolidine-2-carboxylic acid, into, out of or within a cell, or between cells, by means of some agent such as a transporter or pore.

Genes annotated directly (3):
- slc38a2 (solute carrier family 38 member 2): acts upstream of or within, ISS
- slc6a17 (solute carrier family 6 member 17): involved in, IBA
- slc6a7 (solute carrier family 6 member 7): involved in, IBA

Further genes annotated to more specific terms (1):
slc6a20

Identifier: GO:0015824
Parent terms: is a neutral amino acid transport; is a L-amino acid transport
Child terms with annotated genes: L-proline transmembrane transport (2)
